# HP_ABNORMAL_CIRCULATING_IGM_CONCENTRATION

Organism: Homo sapiens
Source: MSigDB 2026.2.Hs, Human Phenotype Ontology

Abnormal circulating IgM concentration. An abnormal deviation from normal levels of IgM immunoglobulin in blood. []

Members (128):
- ADA (adenosine deaminase)
- ADA2 (adenosine deaminase 2)
- AICDA (activation induced cytidine deaminase)
- AK2 (adenylate kinase 2)
- ALG12 (ALG12 alpha-1,6-mannosyltransferase)
- ARHGEF1 (Rho guanine nucleotide exchange factor 1)
- ATP6AP1 (ATPase H+ transporting accessory protein 1)
- B2M (beta-2-microglobulin)
- BACH2 (BACH transcriptional regulator 2)
- BLM (BLM RecQ like helicase)
- BLNK (B cell linker)
- BTK (Bruton tyrosine kinase)
- CARD11 (caspase recruitment domain family member 11)
- CASP10 (caspase 10)
- CASP8 (caspase 8)
- CBLB (Cbl proto-oncogene B)
- CD19 (CD19 molecule)
- CD247 (CD247 molecule)
- CD3E (CD3 epsilon subunit of T-cell receptor complex)
- CD40 (CD40 molecule)
- CD40LG (CD40 ligand)
- CD79B (CD79b molecule)
- CNBP (CCHC-type zinc finger nucleic acid binding protein)
- COPZ1 (coat protein complex I subunit zeta 1)
- CR2 (complement C3d receptor 2)
- CTLA4 (cytotoxic T-lymphocyte associated protein 4)
- DMRT2 (doublesex and mab-3 related transcription factor 2)
- DNMT3B (DNA methyltransferase 3 beta)
- DOCK11 (dedicator of cytokinesis 11)
- DOCK8 (dedicator of cytokinesis 8)
- EXTL3 (exostosin like glycosyltransferase 3)
- FAS (Fas cell surface death receptor)
- FASLG (Fas ligand)
- FNIP1 (folliculin interacting protein 1)
- GPR35 (G protein-coupled receptor 35)
- ICOS (inducible T cell costimulator)
- IFNGR1 (interferon gamma receptor 1)
- IGHG2 (immunoglobulin heavy constant gamma 2 (G2m marker))
- IGKC (immunoglobulin kappa constant)
- IGLL1 (immunoglobulin lambda like polypeptide 1)
- IKBKG (inhibitor of nuclear factor kappa B kinase regulatory subunit gamma)
- IKZF2 (IKAROS family zinc finger 2)
- IL12A (interleukin 12A)
- IL12RB1 (interleukin 12 receptor subunit beta 1)
- IL2RG (interleukin 2 receptor subunit gamma)
- IL6R (interleukin 6 receptor)
- IL6ST (interleukin 6 cytokine family signal transducer)
- IRF2BP2 (interferon regulatory factor 2 binding protein 2)
- IRF4 (interferon regulatory factor 4)
- IRF5 (interferon regulatory factor 5)
- ITPR3 (inositol 1,4,5-trisphosphate receptor type 3)
- IVNS1ABP (influenza virus NS1A binding protein)
- JAK3 (Janus kinase 3)
- KLHDC8B (kelch domain containing 8B)
- KNSTRN (kinetochore localized astrin (SPAG5) binding protein)
- LAMTOR2 (late endosomal/lysosomal adaptor, MAPK and MTOR activator 2)
- LCK (LCK proto-oncogene, Src family tyrosine kinase)
- LIG1 (DNA ligase 1)
- LRBA (LPS responsive beige-like anchor protein)
- LYN (LYN proto-oncogene, Src family tyrosine kinase)
- MAN2B2 (mannosidase alpha class 2B member 2)
- MAP3K14 (mitogen-activated protein kinase kinase kinase 14)
- MMEL1 (membrane metalloendopeptidase like 1)
- MOGS (mannosyl-oligosaccharide glucosidase)
- MST1 (macrophage stimulating 1)
- MYD88 (MYD88 innate immune signal transduction adaptor)
- NAE1 (NEDD8 activating enzyme E1 subunit 1)
- NBN (nibrin)
- NFKB2 (nuclear factor kappa B subunit 2)
- NFKBIA (NFKB inhibitor alpha)
- NHEJ1 (non-homologous end joining factor 1)
- NSMCE3 (NSE3 component of SMC5/6 complex)
- ORAI1 (ORAI calcium release-activated calcium modulator 1)
- OTULIN (OTU deubiquitinase with linear linkage specificity)
- PDCD1 (programmed cell death 1)
- PGM3 (phosphoglucomutase 3)
- PIGT (phosphatidylinositol glycan anchor biosynthesis class T)
- PIK3CD (phosphatidylinositol-4,5-bisphosphate 3-kinase catalytic subunit delta)
- PIK3CG (phosphatidylinositol-4,5-bisphosphate 3-kinase catalytic subunit gamma)
- PIK3R1 (phosphoinositide-3-kinase regulatory subunit 1)
- PLCG2 (phospholipase C gamma 2)
- POLD1 (DNA polymerase delta 1, catalytic subunit)
- POLD3 (DNA polymerase delta 3, accessory subunit)
- POLE (DNA polymerase epsilon, catalytic subunit)
- POMP (proteasome maturation protein)
- POU2AF1 (POU class 2 homeobox associating factor 1)
- PRIM1 (DNA primase subunit 1)
- PTPRC (protein tyrosine phosphatase receptor type C)
- RAC2 (Rac family small GTPase 2)
- RAG1 (recombination activating 1)
- RAG2 (recombination activating 2)
- RASGRP1 (RAS guanyl releasing protein 1)
- RFX5 (regulatory factor X5)
- RFXAP (regulatory factor X associated protein)
- RNF168 (ring finger protein 168)
- RNU6ATAC (RNA, U6atac small nuclear)
- SASH3 (SAM and SH3 domain containing 3)
- SEC61A1 (SEC61 translocon subunit alpha 1)
- SEMA4D (semaphorin 4D)
- SH2D1A (SH2 domain containing 1A)
- SH3KBP1 (SH3 domain containing kinase binding protein 1)
- SIK3 (SIK family kinase 3)
- SPI1 (Spi-1 proto-oncogene)
- SPIB (Spi-B transcription factor)
- SPINK5 (serine peptidase inhibitor Kazal type 5)
- SPPL2A (signal peptide peptidase like 2A)
- STAT2 (signal transducer and activator of transcription 2)
- STIM1 (stromal interaction molecule 1)
- SYK (spleen associated tyrosine kinase)
- TCF3 (transcription factor 3)
- TCF4 (transcription factor 4)
- TCN2 (transcobalamin 2)
- TNFRSF11A (TNF receptor superfamily member 11a)
- TNFRSF13B (TNF receptor superfamily member 13B)
- TNFRSF13C (TNF receptor superfamily member 13C)
- TNFSF15 (TNF superfamily member 15)
- TNPO3 (transportin 3)
- TOM1 (target of myb1 membrane trafficking protein)
- TOP2B (DNA topoisomerase II beta)
- TPP2 (tripeptidyl peptidase 2)
- TRAF3 (TNF receptor associated factor 3)
- TYMS (thymidylate synthetase)
- UNG (uracil DNA glycosylase)
- VPS33A (VPS33A core subunit of CORVET and HOPS complexes)
- WAS (WASP actin nucleation promoting factor)
- XIAP (X-linked inhibitor of apoptosis)
- ZAP70 (zeta chain of T cell receptor associated protein kinase 70)
- ZBTB24 (zinc finger and BTB domain containing 24)

Exact source: HP:0410243
